Organism: Mus musculus
Source: SMPDB, Enrichment Map gene sets
Note: members projected from human orthologs

Genes (11):
Hsd3b6, Cyp17a1, Cyp21a1, Cyp11b2, Hsd11b1, Cyp11a1, Akr1c6, Akr1d1, Cyp11b1, Hsd11b2, Hsd3b1

Pathway: 11-beta-Hydroxylase Deficiency (CYP11B1)
Identifier: SMP0000575
